GO term: positive regulation of reticulophagy
Species: Sus scrofa
Database: Gene Ontology annotations
Description: Any process that increases the frequency, rate or extent of reticulophagy.
Identifier: GO:0140501
Synonyms: positive regulation of autophagy of the endoplasmic reticulum; positive regulation of autophagy of the ER; positive regulation of endoplasmic reticulum autophagy; positive regulation of ER autophagy; positive regulation of ER-phagy
Parent terms: is a positive regulation of macroautophagy; is a regulation of reticulophagy
Regulates: positively regulates reticulophagy
Aspect: biological process
Evidence codes: IEA electronic annotation

Genes annotated directly (2):
- DDRGK1 (DDRGK domain containing 1): involved in, IEA
- UFL1 (UFM1 specific ligase 1): involved in, IEA
